Organism: Homo sapiens
Source: MSigDB 2026.2.Hs, GO biological process

Members (16):
ATP6AP2 BMPR1A CD200 CD46 CREB1 FERMT1 LGALS9 LUM MIR149 MYB PTGS2 SERPINB7 SERPINF2 SMAD3 THBS1 XCL1

Set: GOBP_POSITIVE_REGULATION_OF_TRANSFORMING_GROWTH_FACTOR_BETA_PRODUCTION
positive regulation of transforming growth factor beta production
Exact source: GO:0071636
